Organism: Homo sapiens
Source: miEAA, NPInter mature

microRNAs (56):
hsa-miR-769-3p hsa-miR-219a-1-3p hsa-miR-1183 hsa-miR-3160-3p hsa-miR-510-5p hsa-miR-1248 hsa-miR-361-3p hsa-miR-452-3p hsa-miR-1909-3p hsa-miR-26b-3p hsa-miR-153-3p hsa-miR-636 hsa-miR-675-3p hsa-miR-4270 hsa-miR-3137 hsa-miR-367-3p hsa-miR-3153 hsa-miR-553 hsa-miR-4291 hsa-miR-514b-3p hsa-miR-345-5p hsa-miR-513c-5p hsa-miR-221-3p hsa-miR-10b-3p hsa-miR-320e
hsa-miR-541-3p hsa-miR-194-5p hsa-miR-489-3p hsa-miR-875-3p hsa-miR-2115-3p hsa-miR-448 hsa-miR-3199 hsa-miR-1258 hsa-miR-3152-3p hsa-miR-1911-3p hsa-miR-4265 hsa-miR-138-2-3p hsa-miR-761 hsa-miR-127-3p hsa-miR-4296 hsa-miR-4322 hsa-miR-3161 hsa-miR-550a-5p hsa-miR-1207-3p hsa-miR-922 hsa-miR-1228-3p hsa-miR-513a-3p hsa-miR-214-3p hsa-miR-876-3p hsa-miR-619-3p
hsa-miR-892b hsa-miR-1297 hsa-miR-193b-3p hsa-miR-98-5p hsa-miR-26a-2-3p hsa-miR-2276-3p

microRNA set: SLC7A6
